Organism: Homo sapiens
Source: Harmonizome dataset HMDB Metabolites of Enzymes
Set type: metabolite
Association: protein-metabolite associations by manual literature curation
Measurement: association by literature curation

Genes (42):
- ABHD4 (abhydrolase domain containing 4, N-acyl phospholipase B)
- ATP10A (ATPase phospholipid transporting 10A (putative))
- ATP10B (ATPase phospholipid transporting 10B (putative))
- ATP10D (ATPase phospholipid transporting 10D (putative))
- ATP11A (ATPase phospholipid transporting 11A)
- ATP11B (ATPase phospholipid transporting 11B (putative))
- ATP11C (ATPase phospholipid transporting 11C (ATP11C blood group))
- ATP8A1 (ATPase phospholipid transporting 8A1)
- ATP8A2 (ATPase phospholipid transporting 8A2)
- ATP8B1 (ATPase phospholipid transporting 8B1)
- ATP8B2 (ATPase phospholipid transporting 8B2)
- ATP8B3 (ATPase phospholipid transporting 8B3)
- ATP8B4 (ATPase phospholipid transporting 8B4 (putative))
- ATP9A (ATPase phospholipid transporting 9A)
- CEPT1 (choline/ethanolamine phosphotransferase 1)
- NAPEPLD (N-acyl phosphatidylethanolamine phospholipase D)
- PEBP1 (phosphatidylethanolamine binding protein 1)
- PEBP4 (phosphatidylethanolamine binding protein 4)
- PEMT (phosphatidylethanolamine N-methyltransferase)
- PISD (phosphatidylserine decarboxylase)
- PLA2G10 (phospholipase A2 group X)
- PLA2G12B (phospholipase A2 group XIIB)
- PLA2G1B (phospholipase A2 group IB)
- PLA2G2D (phospholipase A2 group IID)
- PLA2G2E (phospholipase A2 group IIE)
- PLA2G2F (phospholipase A2 group IIF)
- PLA2G3 (phospholipase A2 group III)
- PLA2G4A (phospholipase A2 group IVA)
- PLA2G4B (phospholipase A2 group IVB)
- PLA2G5 (phospholipase A2 group V)
- PLA2G6 (phospholipase A2 group VI)
- PLD1 (phospholipase D1)
- PLD2 (phospholipase D2)
- PLD3 (phospholipase D family member 3)
- PLD4 (phospholipase D family member 4)
- PLSCR1 (phospholipid scramblase 1)
- PLSCR2 (phospholipid scramblase 2)
- PLSCR3 (phospholipid scramblase 3)
- PLSCR4 (phospholipid scramblase 4)
- PLSCR5 (phospholipid scramblase family member 5)
- PLTP (phospholipid transfer protein)
- SELENOI (selenoprotein I)

Gene set: PE(20:0/15:0)
Link: http://www.hmdb.ca/metabolites/HMDB09219
